Organism: Homo sapiens
Source: Harmonizome dataset WikiPathways Pathways 2024
Set type: pathway
Association: protein-pathway associations from curated pathways
Measurement: association by literature curation

Genes (15):
SHMT1 BOLA3 NFU1 DLD LIAS LIPT1 GCSH IBA57 LIPT2 HSCB ISCU GLDC GLRX5 AMT PNPO

Set: Glycine metabolism including IMDs
Link: https://www.wikipathways.org/pathways/WP5028.html
